# alix

Organism: Homo sapiens
Source: Harmonizome dataset GeneRIF Biological Term Annotations
Set type: biological term
Association: gene-biological term associations from literature-supported statements describing functions of genes
Measurement: association by literature curation

Genes (22):
- IQGAP1 (IQ motif containing GTPase activating protein 1)
- TSG101 (tumor susceptibility 101)
- SH3RF1 (SH3 domain containing ring finger 1)
- PDGFRB (platelet derived growth factor receptor beta)
- BROX (BRO1 domain and CAAX motif containing)
- ROCK1 (Rho associated coiled-coil containing protein kinase 1)
- CHMP4C (charged multivesicular body protein 4C)
- TNFRSF1A (TNF receptor superfamily member 1A)
- PDCD6 (programmed cell death 6)
- VPS4A (vacuolar protein sorting 4 homolog A)
- CHMP4B (charged multivesicular body protein 4B)
- CHMP4A (charged multivesicular body protein 4A)
- CD2AP (CD2 associated protein)
- CD4 (CD4 molecule)
- F2R (coagulation factor II thrombin receptor)
- NEDD4 (NEDD4 E3 ubiquitin protein ligase)
- PPIA (peptidylprolyl isomerase A)
- ALG2 (ALG2 alpha-1,3/1,6-mannosyltransferase)
- CBL (Cbl proto-oncogene)
- AP3M1 (adaptor related protein complex 3 subunit mu 1)
- PDCD6IP (programmed cell death 6 interacting protein)
- CEP55 (centrosomal protein 55)
